Organism: Mus musculus
Source: miEAA, miRTarBase mature

microRNAs (1):
- mmu-miR-223-3p

microRNA set: Inpp5f
